Relations of Homo sapiens KCNK7 in curated interaction databases, through Pathway Commons

KCNK7 interacts with CFHR5 (IntAct/BioGRID) [PMID 32296183]; RBMXL1 (BioGRID) [PMID 33961781]; SLC44A1 (BioGRID) [PMID 33961781]; VIRMA (BioGRID) [PMID 29507755].